GO term: seryl-tRNA aminoacylation
Species: Candida parapsilosis CDC317
Database: Gene Ontology annotations
Description: The process of coupling serine to seryl-tRNA, catalyzed by seryl-tRNA synthetase. The seryl-tRNA synthetase is a class-II synthetase. The activated amino acid is transferred to the 3'-OH group of a serine-accetping tRNA.
Identifier: GO:0006434
Parent terms: is a tRNA aminoacylation for protein translation
Aspect: biological process
Evidence codes: IEA electronic annotation

Genes annotated directly (1):
- CPAR2_603540 (putative serine--tRNA ligase): acts upstream of or within, IEA
